Organism: Homo sapiens
Source: Harmonizome dataset GO Biological Process Annotations 2015
Set type: biological process

Genes (37):
CTNNB1, AKR1C3, MT3, STAR, ARG1, SPARC, MT1F, DTYMK, MT1E, OGG1, SOD2, MAPK9, MTF1, MAPK8, PTH, CYP11A1, SLC34A1, SLC11A2, MT1X, MT1A, BDH1, CDKN1B, CYB5A, MT1G, CDK1,
HAAO, PRNP, HMOX1, PCNA, GSN, B2M, NPC1, GSS, SOD1, CYP1A2, MT1H, CAMK2B

Gene set: response to cadmium ion
Any process that results in a change in state or activity of a cell or an organism (in terms of movement, secretion, enzyme production, gene expression, etc.) as a result of a cadmium (Cd) ion stimulus. (Gene Ontology, GO_0046686)
Link: http://amigo.geneontology.org/amigo/term/GO:0046686
